Gene list: Autosomal recessive severe congenital neutropenia due to G6PC3 deficiency ORPHA:331176
Species: Homo sapiens
Database: Enrichr library Orphanet Augmented 2021
Set type: genes associated with a disease
Resource: http://www.orphadata.org/

Genes (101):
- MDH2 (malate dehydrogenase 2)
- SIX5 (SIX homeobox 5)
- MLST8 (MTOR associated protein MLST8)
- RHBDD3 (rhomboid domain containing 3)
- NABP2 (nucleic acid binding protein 2)
- POLR2E (RNA polymerase II, I and III subunit E)
- ACOT7 (acyl-CoA thioesterase 7)
- PAK4 (p21 (RAC1) activated kinase 4)
- COASY (Coenzyme A synthase)
- NHP2 (NHP2 ribonucleoprotein)
- RUVBL2 (RuvB like AAA ATPase 2)
- ERGIC3 (ERGIC and golgi 3)
- SLC52A2 (solute carrier family 52 member 2)
- CYB5R3 (cytochrome b5 reductase 3)
- PRMT1 (protein arginine methyltransferase 1)
- PIERCE1 (piercer of microtubule wall 1)
- ALG3 (ALG3 alpha-1,3- mannosyltransferase)
- EIF5A (eukaryotic translation initiation factor 5A)
- AHCY (adenosylhomocysteinase)
- PSME3 (proteasome activator subunit 3)
- CD320 (CD320 molecule)
- GPS1 (G protein pathway suppressor 1)
- YIF1B (Yip1 interacting factor homolog B, membrane trafficking protein)
- DYNC2I2 (dynein 2 intermediate chain 2)
- PSMD3 (proteasome 26S subunit, non-ATPase 3)
- GPAA1 (glycosylphosphatidylinositol anchor attachment 1)
- PRCC (proline rich mitotic checkpoint control factor)
- PCGF2 (polycomb group ring finger 2)
- B9D1 (B9 domain containing 1)
- MRPL4 (mitochondrial ribosomal protein L4)
- NT5DC2 (5'-nucleotidase domain containing 2)
- FAM234A (family with sequence similarity 234 member A)
- MPV17L2 (MPV17 mitochondrial inner membrane protein like 2)
- TECR (trans-2,3-enoyl-CoA reductase)
- BANF1 (barrier to autointegration nuclear assembly factor 1)
- CHST14 (carbohydrate sulfotransferase 14)
- UBA1 (ubiquitin like modifier activating enzyme 1)
- AAAS (aladin WD repeat nucleoporin)
- CCDC124 (coiled-coil domain containing 124)
- MRPS2 (mitochondrial ribosomal protein S2)
- DDOST (dolichyl-diphosphooligosaccharide--protein glycosyltransferase non-catalytic subunit)
- PLOD3 (procollagen-lysine,2-oxoglutarate 5-dioxygenase 3)
- NAT14 (N-acetyltransferase 14 (putative))
- ERAL1 (Era like 12S mitochondrial rRNA chaperone 1)
- NRSN2 (neurensin 2)
- COPS6 (COP9 signalosome subunit 6)
- PPP2R1A (protein phosphatase 2 scaffold subunit Aalpha)
- ENTREP3 (endosomal transmembrane epsin interactor 3)
- G6PC3 (glucose-6-phosphatase catalytic subunit 3)
- ARL2 (ARF like GTPase 2)
- MRPL12 (mitochondrial ribosomal protein L12)
- PRKCSH (PRKCSH beta subunit of glucosidase II)
- TIMM50 (translocase of inner mitochondrial membrane 50)
- TMEM161A (transmembrane protein 161A)
- PYCR1 (pyrroline-5-carboxylate reductase 1)
- ERCC2 (ERCC excision repair 2, TFIIH core complex helicase subunit)
- ALDOA (aldolase, fructose-bisphosphate A)
- PLOD1 (procollagen-lysine,2-oxoglutarate 5-dioxygenase 1)
- MLF2 (myeloid leukemia factor 2)
- KDELR1 (KDEL endoplasmic reticulum protein retention receptor 1)
- PTDSS2 (phosphatidylserine synthase 2)
- DNAAF5 (dynein axonemal assembly factor 5)
- BCAT2 (branched chain amino acid transaminase 2)
- CDK4 (cyclin dependent kinase 4)
- BSG (basigin (Ok blood group))
- SLC33A2 (solute carrier family 33 member 2)
- SLC35B2 (solute carrier family 35 member B2)
- NAA10 (N-alpha-acetyltransferase 10, NatA catalytic subunit)
- SLC4A2 (solute carrier family 4 member 2)
- P3H4 (prolyl 3-hydroxylase family member 4 (inactive))
- TUBG1 (tubulin gamma 1)
- CHID1 (chitinase domain containing 1)
- NDUFS8 (NADH:ubiquinone oxidoreductase core subunit S8)
- CCDC86 (coiled-coil domain containing 86)
- DPAGT1 (dolichyl-phosphate N-acetylglucosaminephosphotransferase 1)
- SELENON (selenoprotein N)
- POLD2 (DNA polymerase delta 2, accessory subunit)
- TEDC2 (tubulin epsilon and delta complex 2)
- HSPBP1 (HSPA (Hsp70) binding protein 1)
- SPNS1 (SPNS lysolipid transporter 1, lysophospholipid)
- SGTA (small glutamine rich tetratricopeptide repeat co-chaperone alpha)
- TMEM201 (transmembrane protein 201)
- FBXW9 (F-box and WD repeat domain containing 9)
- SCAMP4 (secretory carrier membrane protein 4)
- GANAB (glucosidase II alpha subunit)
- PHPT1 (phosphohistidine phosphatase 1)
- PSMB2 (proteasome 20S subunit beta 2)
- RPN2 (ribophorin II)
- TMEM147 (transmembrane protein 147)
- TMEM214 (transmembrane protein 214)
- CTXN1 (cortexin 1)
- FIBP (FGF1 intracellular binding protein)
- CD151 (CD151 molecule (Raph blood group))
- SRM (spermidine synthase)
- MYL6B (myosin light chain 6B)
- SF3B4 (splicing factor 3b subunit 4)
- RNF26 (ring finger protein 26)
- HM13 (histocompatibility minor 13)
- SCAMP3 (secretory carrier membrane protein 3)
- PIGT (phosphatidylinositol glycan anchor biosynthesis class T)
- TAF6 (TATA-box binding protein associated factor 6)
